Organism: Homo sapiens
Source: Enrichr library lncHUB lncRNA Co-Expression
Set type: genes whose expression correlates most with the named gene across public RNA-seq samples
Resource: https://amp.pharm.mssm.edu/lnchub/

Genes (100):
TXNDC8, PUS7L, GPR82, SMPDL3B, CCDC7, PDE4D, EXOC8, ZDHHC21, QSER1, KRABD5, MCTP2, SLC30A7, ANKRD36B, CP, SLFN5, RO60, CNMD, PURB, TAS2R50, CHML, GORAB, TAS2R19, CDR1, SLC22A31, DNAH14,
ZNF124, RAPH1, TAS2R13, WFDC13, ALDH1L2, ANKRD61, TAS2R30, SFT2D2, UBE2W, ANKRD36, ODR4, VMP1, ADAM20, GJA9, GLIPR1L1, ARHGAP5, EDEM3, LPP, PLEKHA3, EDIL3, TYW5, FNDC3B, MUC16, HMGB3, HAPSTR1,
SPRY3, POU5F2, RGS17, ROS1, DSPP, ZBTB37, TAS2R46, ZNF678, ANKRD36C, ELK4, RPS6KA3, WSB1, OCLM, UHMK1, TMEM167A, SPINT4, OR8D2, OR10D3, BROX, ZNF281, LGSN, XPR1, CLOCK, KIAA0825, RBM12B,
SLC16A14, EYS, EXPH5, KCNQ3, ACTR3C, WDR74, ODF2L, MAP3K2, GDAP2, SPATA12, TVP23C, SFTA2, PAPOLA, BLID, CD46, CDKL2, FAM227A, NABP1, FBXO28, HERC4, HOOK3, BOLL, PTP4A1, RESF1, TOR1AIP2

Gene list: LINC02398
